GOBP_MITOTIC_G1_S_TRANSITION_CHECKPOINT_SIGNALING
Homo sapiens, MSigDB 2026.2.Hs, GO biological process

mitotic G1/S transition checkpoint signaling

Exact source: GO:0044819

Members (15):
CCND1, CDK2, CDKN1A, DGKZ, FBXO31, MUC1, PLK3, PRKDC, RFWD3, RPA2, RPS27L, SDE2, TP53, TRIAP1, WAC
